Disease: primary microcephaly
Species: Rattus norvegicus
Database: Alliance of Genome Resources disease annotations
Description: A microcephaly characterized by microcephaly present at birth, where the brain is small but has normal architecture, and nonprogressive mental retardation.
Identifier: DOID:0070297
Parent terms: is a microcephaly
Child terms with annotated genes: autosomal dominant primary microcephaly (4); autosomal recessive primary microcephaly (31)
Evidence codes: IEA electronic annotation

Associated genes (3):
- Knl1 (kinetochore scaffold 1): implicated via orthology, IEA based on knl1 (Dre)
- Cit (citron rho-interacting serine/threonine kinase): implicated via orthology, IEA based on CIT (Hsa)
- Rrp7a (ribosomal RNA processing 7 homolog A): implicated via orthology, IEA based on rrp7a (Dre)

Further genes annotated to more specific terms (32):
Ankle2, Aspm, Bub1, Cdk4, Cdk5rap2, Cdk6, Cenpe, Cep135, Cep152, Copb2, Cpap, Dync1i2, Kif14, Lmnb1, Lmnb2, Mapkbp1, Mcph1, Mfsd2a, Ncapd2, Ncapd3, Ncaph, Nup37, Pdcd6ip, Phc1, Sass6,
Stil, Tcp10b, Trappc14, Wdfy3, Wdfy4, Wdr62, Zfp335
